pyruvate dehydrogenase complex
Drosophila melanogaster, Gene Ontology annotations

A multi-enzyme complex that catalyzes the oxidative decarboxylation of pyruvate to form acetyl-CoA. The complex comprises multiple copies of three enzymes referred to as E1, E2 and E3: pyruvate dehydrogenase (E1, which may be a homodimer or a heterotetramer of two alpha and two beta subunits, depending on species), dihydrolipoamide S-acetyltransferase (E2), and dihydrolipoamide dehydrogenase (E3). Additional proteins may also be present.

Identifier: GO:0045254
Synonyms: pyruvate dehydrogenase complex (lipoamide)
Parent terms: is a alpha-ketoacid dehydrogenase complex; is a acetyltransferase complex
Aspect: cellular component
Evidence codes: IBA biological aspect of ancestor; IEA electronic annotation; ISS sequence or structural similarity; NAS non-traceable author statement

Genes annotated directly (8):
- CG3626 (uncharacterized protein): part of, NAS PMID:38741935; ISS
- CG7024 (uncharacterized protein): part of, NAS PMID:38741935; ISS; IBA
- Dld: part of, NAS PMID:38741935; ISS
- muc (midline uncoordinated): part of, NAS PMID:38741935; IEA; ISS; IBA
- Pdha (Pyruvate dehydrogenase E1 alpha subunit): part of, NAS PMID:38741935; ISS; IBA
- Pdhb (Pyruvate dehydrogenase E1 beta subunit): part of, NAS PMID:38741935; IBA
- Pdk (Pyruvate dehydrogenase kinase): part of, NAS PMID:38741935; ISS
- Pdp (Pyruvate dehydrogenase phosphatase): part of, NAS PMID:38741935; ISS
